Organism: Gallus gallus
Source: miEAA, miRBase Seed family mature

microRNAs (1):
gga-miR-147

microRNA set: UGUGCGG
